Organism: Nakaseomyces glabratus CBS 138
Source: Gene Ontology annotations
Aspect: biological process
Evidence codes: IMP mutant phenotype

Genes annotated directly (1):
- GLN3 (nitrogen-responsive transcriptional regulator GLN3): acts upstream of or within, IMP PMID:27222014

GO term: obsolete nitrogen catabolite activation of transcription from RNA polymerase II promoter
OBSOLETE. A transcription regulation process in which the presence of one nitrogen source leads to an increase in the frequency, rate, or extent of transcription, from an RNA polymerase II promoter, of specific genes involved in the metabolism of other nitrogen sources.
Identifier: GO:0001080
Synonyms: positive regulation of transcription from RNA polymerase II promoter by nitrogen catabolites
